mono-olein transacylation activity
Rattus norvegicus, Gene Ontology annotations

Catalysis of the reaction: mono-olein + mono-olein = diolein + glycerol. Mono-olein, also known as mono-oleoylglycerol, is the monoglyceride formed from oleic acid, 9-octodecenoic acid; diolein is also known as dioleoylglycerol.

Identifier: GO:0051264
Synonyms: acyl-CoA-independent mono-olein transacylation; MOG transacylation; mono-oleoylglycerol O-acyltransferase activity; mono-oleoylglycerol transacylase activity; monoolein transacylation; monooleoylglycerol O-acyltransferase activity
Parent terms: is a acylglycerol O-acyltransferase activity
Aspect: molecular function
Evidence codes: IEA electronic annotation; ISO sequence orthology; ISS sequence or structural similarity

Genes annotated directly (3):
- Pnpla2 (patatin like domain 2, triacylglycerol lipase): enables, ISS; ISO
- Pnpla4 (patatin like domain 4, phospholipase and triacylglycerol lipase): enables, ISO
- Pnpla3 (patatin like domain 3, 1-acylglycerol-3-phosphate O-acyltransferase): enables, IEA; ISO
